# T2 annulus fibrosus

Organism: Mus musculus
Source: Alliance of Genome Resources curated wild-type expression
Aspect: anatomical structure

Genes expressed here (1):
- Cdh2 (cadherin 2): (TS23, RNA in situ) PMID:21267068

Identifier: EMAPA:19495
Parent terms: is a annulus fibrosus; part of T2 intervertebral disc
